Organism: Danio rerio
Source: Alliance of Genome Resources disease annotations
Evidence codes: IEA electronic annotation

Associated genes (8):
- ezh2 (enhancer of zeste 2 polycomb repressive complex 2 subunit): implicated via orthology, IEA based on EZH2 (Hsa)
- abcg2a (ATP-binding cassette, sub-family G (WHITE), member 2a): marker via orthology, IEA based on ABCG2 (Hsa)
- abcg2d (ATP binding cassette subfamily G member 2 (JR blood group)): marker via orthology, IEA based on ABCG2 (Hsa)
- gfi1b (growth factor independent 1B transcriptional repressor): marker via orthology, IEA based on GFI1B (Hsa)
- mrtfaa (myocardin related transcription factor Aa): implicated via orthology, IEA based on MRTFA (Hsa)
- jak3 (Janus kinase 3 (a protein tyrosine kinase, leukocyte)): implicated via orthology, IEA based on JAK3 (Hsa)
- sncb (synuclein, beta): marker via orthology, IEA based on SNCB (Hsa)
- mrtfab (myocardin related transcription factor Ab): implicated via orthology, IEA based on MRTFA (Hsa)

Further genes annotated to more specific terms (2):
gata1a, gata1b

Disease: acute megakaryocytic leukemia
An acute myeloid leukemia that derives from blood-forming tissue in which megakaryocytes proliferate in the bone marrow and circulate in the blood in large numbers.
Identifier: DOID:8761
Synonyms: acute megakaryoblastic leukaemia, FAB M7; acute megakaryoblastic leukemia; acute megakaryoblastic leukemia, FAB M7; acute megakaryoblastic leukemias; Acute Megakaryocytic Leukemias; acute myeloid leukemia, M7
Parent terms: is a acute myeloid leukemia
Child terms with annotated genes: myeloid leukemia associated with Down Syndrome (2)
